Organism: Mus musculus
Source: MSigDB 2026.2.Mm, GO biological process

Members (1366):
Bdkrb1, Ercc1, Ciao3, Rp1, Smc1a, Trp53inp1, Mir1895, Tnfsf14, Tank, Pclaf, Map3k4, Polb, Hspb2, Fbxw7, Inip, Cpt1b, Ei24, Casp2, Neurod2, Per1, Nos3, Actb, Kdm6a, Arpp21, Atm,
Ric8a, St8sia1, Fndc1, Cntnap2, Npy, Slc38a2, Atp1a2, Ak4, Opn3, Kat5, Myo6, Lct, Alad, Sun1, Slc4a11, Pln, Xpc, Adam17, Irf1, Lrrc8a, Kmt2a, Casp8, Nppb, Stra6, Rcvrn,
Ang, Otop1, Pcsk1n, Slc26a5, Tnfrsf1a, Tmem87a, Dtl, Map2k6, Adam2, Ano3, Gpx1, Ckm, Reep6, Mir3473c, Gsk3b, Ero1a, Cpeb2, Mir199a-2, Grin2b, Prickle1, Cav1, Musk, Itgb1, Slc12a1, Clcn2,
Map3k20, Atp1a3, Cd14, Dcdc2a, Suv39h1, Lta, Chuk, Rab3a, Bmf, Hif1a, Sox2, Yy1, Sfrp1, Nlrp3, Slc52a3, Wnk1, Brca2, Pou4f2, Plat, Clcn6, Aqp5, Gadd45a, Cep250, Brat1, Men1,
Rcsd1, Ndufa4l2, Mapk13, Adgrf2, Agt, Gnb3, Slc1a2, Prl8a2, Prkce, Trpm8, Cds2, Txn1, Becn1, Mir434, Rev1, Cldn3, Top1, Ift20, Mir668, Cetn1, Cnga3, N4bp1, Strc, Birc2, Rnf34,
Kcnj11, Dnm1l, Stub1, Atp1a1, Kdr, Ajuba, Phgdh, Tcap, Ddb2, Mir125b-1, Bax, Zbtb1, Star, Ccnb1, Metrnl, Per3, Rad51ap1, Cryab, Nos1, Acvr2a, Ephb1, Mir376a, Fancg, Casp3, Dcun1d3,
Nek1, Rgcc, Atp6v0a2, Car2, Scap, Atg7, Cdkn2d, Mstn, Mkx, Nfkbia, Actr5, Bnip1, Serpine2, Atp6v0d1, Dynlrb1, Ddhd2, Lxn, Pdcd10, Dnmt3a, Ddb1, Hmox1, Mgarp, Cabp5, Slc12a2, Oxtr,
Htt, Pmp22, Neurog1, Cyp1a1, Xrra1, Scara5, Ptgs2, Crip1, Ercc5, Sema5b, Kars1, Eno1, Sik1, Rad54l, Arnt2, Dhx36, Scrn3, Hoxa1, Nol3, Mmp9, Ctss, Opn1mw, Mir214, mt-Cytb, Serpinb6a,
Lzic, Nkx3-1, Gm45837, Prcd, Rrh, Ppid, Cxcl12, P2ry1, Wtip, Sox9, F7, Grk1, Rela, Ptn, Polh, Sts, Cul4a, Clca1, Gnb5, Inhba, Mir5621, Pygm, Sirt2, Hdac1, Appl2,
Daxx, Map4k3, Zfp976, Atf2, Mtor, Gucy2f, Mir691, Napa, Gnaq, Apobec1, AU040320, Egln3, Timp1, Slc29a1, Nabp1, Whrn, Pcmt1, Mir15a, Mir92b, Casp1, Rbl2, Dnajc3, Grb2, Oprd1, Abat,
Cops9, Mir5128, Arnt, Pde1b, Acadvl, Rdh13, Zzef1, Serpinb6d, Mir199b, Bnip3l, Tigar, Wrn, Ddx3x, Nrg1, Mapk8, Primpol, Ccna2, Cacna1c, Ninj1, Trim63, Ruvbl2, Cabp4, Aldh3a1, Twist1, Gpi1,
Ube2a, Ghrl, Egln2, Ogg1, Nfe2l1, Arr3, Col6a3, Slc1a3, Kcnk1, Gja1, Il1r1, Cysltr1, Hk2, Pak1, Ddit4, Mir99a, Mmp24, Ces1d, Cxcr4, Braf, Sox4, Mir15b, Ttpa, Txnip, Trpm1,
Pgf, Kcnk18, Slc25a27, Hpn, Myc, Mir34a, Mir30b, Kcnma1, Chrnb2, Pik3cb, Hspa2, Gnat3, Dhx9, Cdc25a, Pkd1l2, Gpr151, Mir26a-2, Slc25a23, Ihh, Fgf1, Rad54b, Crb1, Syngap1, Serpinb6b, Pirt,
Thbs1, Rcan1, Mir379, Scn1a, Lrit1, Pkd2, Pkdrej, Bcl2l1, Cd38, Mir665, Myo15a, Ascl2, Mcoln1, Camk2g, Mir17, Tsc22d2, Rbm4b, Hilpda, Mir133b, Eif2b1, Slc8a1, Hnmt, Etv1, Id2, Grm8,
Ndrg4, Lrp11, Cntnap3, Lipa, Dsg1b, Abcg5, Pdpk1, Penk, Hmgcs2, Plac8, S100b, Itpr1, Ednra, Mir365-1, Tpr, Nps, Ercc2, Gpr4, Mir146, Mmp14, Arhgdia, Map3k7, Nfat5, Bard1, Sirt1,
Nsmce3, Rnf168, Mir20b, Prkcd, Gja10, Lcn2, Trpc2, Tnks1bp1, Ang5, Gm15551, Smpd1, Dio3, Alas2, Mc1r, Lcn10, Ino80, Pkd2l1, Gsn, Lncbate10, Rad9a, Mir3092, Xpa, Fundc1, Lep, Mir106a,
Atr, Atat1, Rad21, Atp2b4, Nog, Hrh1, Kcna5, Fadd, Mir140, Slc24a1, Rbm3, Ang2, Ddah1, Gnb1, Mir150, Myd88, Mir100, Chchd2, Dysf, Dmd, Ireb2, Ndnf, Fzd4, Mlc1, Ager,
Rora, Plau, Ado, Otof, Mir705, Dnaja1, Mir29b-1, Trpv3, Snai2, Tgfb3, Xrcc6, Kcnq3, Trpv1, Mir16-1, Gata6, Mlst8, Pcna, Map2k3, Mir499, Uvssa, Nfatc3, Akr1b1, Tuba1a, Mir133a-2, Hspa8,
Acot11, Mir711, Gucy1a2, Vcp, Bag3, Tipin, Kcnk4, Fbxl3, Mir107, Grin2a, Slc7a11, Sprtn, Synpo, Ep300, Slco1b2, Dsg1a, Drd2, Col1a1, Tanc1, Srf, Prkaa1, Cabp2, Cartpt, Casp14, Adrb3,
Capn3, Adora1, Abcc8, Nsmf, Ubqln1, E2f1, Mir204, Ccdc66, Ube4b, Mir10a, Hikeshi, Adrb1, Nf1, Cpeb4, Ascl1, Jun, Efhd1, Abraxas2, Nipbl, Atp6ap1, Vegfa, Cdkn2a, Gata3, Kcne1, Vac14,
Sipa1, Slc2a1, Best1, Mir652, Pax2, Fgf2, Dclre1c, Oxt, Bbs10, Nr2f6, Aanat, Gpr179, Nox1, Col3a1, Scn7a, Chp1, Il12a, Gja3, Nscme3l, Nrf1, Nmi, Mir143, Xylt1, Lrit3, Trex1,
Pml, Slc8a3, Ivl, Pdcl3, Cyfip1, Trp53i13, Dnaja3, Tmem199, Micu1, Ddias, Xrcc5, Atp1b1, Chi3l1, Atp6v1a, Gucy1b1, Mdm4, Bad, Bcl3, Tspo, Pck1, Mtch2, Avpr1a, Arrb2, Ticrr, Bhlhe40,
Mapk11, Asic3, Atp2b2, Scnn1a, Rgs9bp, Hp1bp3, Smpd2, Prap1, Drd1, Slc2a4, Acot2, Cdh8, Piezo1, Fbn1, Eif2b5, Pde6c, Nos2, Polk, Tac4, P4hb, Angpt4, Chrna4, Tacc3, Slc6a4, Hyal2,
Stac, Mir9-2, Casp9, Usp15, Kras, Mir199a-1, Reg1, Pcdh15, Rho, Ccl2, Cers1, Hsbp1, Nfe2l2, Hsf3, Adsl, Bmp2, Kdm1a, Zmpste24, Ngb, E2f4, Mylk, Sumo1, Hif3a, Agrp, Acaa2,
Ece1, Dusp1, Fxyd2, Rock2, Pjvk, Pias1, Mir495, Mir10b, Igf1, Sirt4, Tlr7, Th, Kcnq2, Oxsr1, Sdhd, Fancd2, Cat, Mir762, Mthfr, Fyn, Casr, Vegfd, Shank3, Tacr1, Mir92-2,
Ptprq, Fcor, Palm, Mir365-2, Fmn2, Mir1192, Eef2k, Trp53bp2, Zranb3, Slu7, Trpa1, Mir103-1, Ints7, Arsb, Nlrp1a, Hspb1, Xrcc2, Avp, Plod1, Kcnj2, Relb, Habp4, Ube2b, Psat1, Eif2b2,
Poli, Aldh18a1, Babam2, Pycard, Mir146b, mt-Nd3, Mirlet7g, Rgs14, Brd1, Pick1, Eif2b3, Gip, Cnn2, Triap1, Nr4a2, Pierce1, Gba1, Slc1a1, Abhd12, Ripor2, Pnp, Adra1b, Abca7, Npm1, Tfam,
Abcg2, Gclc, Parp1, Mir155, Slc4a10, Eif2ak4, Mkks, Pin1rt1, Fos, Foxp2, Fam162a, Lrp2, Adgrv1, Dpm1, Ccdc115, Lif, Dnaja2, Ptger4, Slc6a9, Il1a, Pin1, Fbxo32, Tyr, Zfp36l1, Mir9-1,
Aurkb, Brcc3, Asic2, Serpinb6c, Ucp3, Hsd11b2, Loxl2, Ppp1cc, Mir451a, Pdzd7, Pdcd6, Blm, Il18, Paxip1, Pik3ca, Meis2, Map7, Fbp1, Tmc2, Trpv4, Rad1, Gnas, Eif4ebp1, Tert, Rad9b,
Cry2, Il1b, Zfp354a, Sst, Iglon5, Ercc4, Icmt, Swi5, Pold1, Chrd, Ndrg1, Nox3, Grm5, Strbp, Rbp4, Pappa2, Pkd1l1, Usp19, Mir491, Lgmn, Usp53, Trh, Large1, Ryr1, Gnat2,
Tcim, Mir31, Myb, Grik2, Itga2, Irx6, Pkn1, Ptgis, Mapk14, Hras, Adam8, Lonp1, Msh6, Htr2a, Cd36, Mir148b, Prl4a1, Rpe65, Ifi207, Ndufs2, Sema5a, Nppa, Irak1, mt-Co1, Pawr,
Insrr, Lrrn4, Hmox2, Mirlet7d, Dram1, Htr7, Myof, Ppp1cb, Gfi1, Ptpn11, Cpeb1, Mir483, Ucn3, Tsc2, Dnaja4, mt-Nd1, Slc24a4, Plin1, Mir221, Mbd2, Cxcl2, Ercc8, Akt1, Itgb3, Spidr,
Adss2, Psip1, Uimc1, Mir132, Zfas1, Postn, Cdkn1a, Hus1, Ect2, Ang4, Cdk5, Egln1, Ext1, Slc12a5, Nlk, Gucy1a1, Ddr2, Gpr68, Npepps, Hpcal4, Adrb2, Tnfrsf11a, Tmem161a, Krt5, Dct,
Msh2, Mir410, Pmaip1, Foxb1, Hsp90aa1, Ctns, Nrxn2, Noc2l, Tfec, Usp1, Mcrip2, Mmp3, Ywhae, Mir16-2, Rgr, Crnn, D7Ertd443e, Mir222, Tfrc, H2ac25, Bak1, Eif2ak3, Babam1, Egfr, Tmc1,
Cryaa, mt-Co2, P2rx3, Apbb1, Chrna7, Mapk3, Hmgcr, Aen, Krt8, Ankrd2, Prph2, Commd1, Tlr4, Gpr65, Gdf5, Cd40, mt-Nd4, Clcn7, Aqp2, Ucp1, Mmp2, Ccl7, Mir30d, Grm1, Mir760,
Chrna9, Nppc, Serpinf1, Pld2, Tac1, Higd1a, Gap43, Car3, Eef1d, Atxn1, Kcnk3, Slc24a2, Casq1, Pkd2l2, Pten, Brsk1, Rpain, Polr2a, Rest, Vldlr, Stat3, Crebbp, Lmna, Fabp1, Epha4,
Nmu, Chordc1, Wnk3, Mb, Angptl4, Pdk1, Suv39h2, Scn2b, Notch1, B3gat1, Ang6, Crtc1, Ccnd1, Grm6, Csrp3, Pold3, Nfatc4, Lig4, Pam, Cln3, Fzd3, Mdk, Nedd4l, Fosl2, Yap1,
Mir101b, P2rx5, Tgfb1, Dbh, F11r, Bcl2, Rag1, Eya3, Cacna1e, Bltp1, Phf24, Mir194-2, Tek, Dag1, Hrh2, Plk3, Mbd4, Capn2, Trem2, Rad51, Ccnd2, Mir335, Hsf1, Mir142, Kcnk9,
Sod1, Eng, Ap1s2, Lhfpl5, Ppara, Stk11, Gnat1, Gpr52, Tmem120a, Acer1, Tifab, Neto1, Letm1, Gngt1, Drd3, Sfrp2, Opn4, Rbx1, Mapt, Rom1, Elk1, Scn11a, Acadl, Brca1, Ccar2,
Ada, Idua, Cirbp, Gtf2h5, Alas1, Mafg, Plekhn1, Bace1, Agtr1a, Ucp2, Epo, Acadm, Pde6b, Drgx, Deaf1, Net1, Tspyl5, Cab39, Cst3, Nrxn1, Scnn1g, App, Epas1, Parp2, Xrcc4,
Hvcn1, Pbk, Akt2, Hsp90ab1, Tsc1, Angpt2, Camk2d, Myocd, Trim32, Scn9a, Arsa, Pcare, Cbfa2t3, Marveld3, Hyal3, Cacnb3, Wnt11, Mir26a-1, Itgb6, Ntsr1, Cngb1, Egr1, Arrdc2, B4galt2, Kdm4d,
Sod2, Tmbim6, Scn10a, Trp53, Drd5, Clpb, Tmem150c, Cabp1, Hspa1a, Ankrd23, Uaca, Ttc36, Abraxas1, Map1b, Rasa3, Map3k14, Pde6d, Mecp2, Tg, Opn5, Tm9sf4, Cacna2d4, Mir29b-2, Mfap4, Tbl2,
Rbbp7, Cars1, Mdm2, Scx, Cflar, Bdkrb2, Mapk9, mt-Atp6, Rhbdd1, Gpsm2, Asic1, Mir327, Abl2, Lrrc8c, Mir208a, Ptprc, Cybb, Vps13a, Gucy2e, Calr, Rbm4, Frmpd1, Arrb1, Fbxl21, Cited2,
Mettl3, Prkaca, Prmt2, Thra, Vegfb, Rwdd3, Gpr88, Tnf, Clock, Mirlet7b, Itpr2, Cyba, Endog, Wdr83, Anxa7, Mmp1b, Opn1sw, Mir137, Vegfc, Rpl26, Tlr3, Col6a2, Pik3r1, Topbp1, Map2k4,
Ppp1ca, Cop1, Gypa, Trpv2, Ints3, Kit, Grin1, Hspa1b, Kcnj3, Ano1, Nabp2, Rgs9, Stk39, Saxo1, Mir695, Igfbp2, Raf1, Ptch1, Dsg1c, Slitrk6, Usp28, Btg2, Pde8b, Cbs, Chek2,
Kcnc1, D130043K22Rik, Myog, Tafa2, Umod, Slc12a6, Myod1, Pianp, Nedd4, Smad3, Pcp2, Mir300, Cul4b, Rfwd3, Nptn, P2rx7, Osm, P2rx2, Abcc9, Mir207, Cck, Vasn, Mt3, Mpo, Mrnip,
Calb1, Tlk2, Stc1, Rac1, Higd1c, Prkdc, Nucks1, Serpinb6e, Bcl10, Ppp1r1b, Pdzd8, Scn2a, Arrdc3, Mir154, Lipe, Ptpn1, Pink1, Clk2, Pkd1l3, Disc1, Chek1, Ybx3, Ntrk1, Ercc3, Usp2,
Eif2s1, Rhob, Mme, Cdk2, Ucn, Pdk3, Jund, Aqp3, Ryr2, Cyp2r1, Allc, Fignl1, Gata4, Fech, Hspb6, Ndufs4, Bbc3, Slc2a8, Per2, Hyou1, Chrna5, Tmem109, Cry1, Uts2, Gh,
Tacr2, Mir7b, H2ax, Ngfr, Cav3, Cacna1f, Got1, Sod3, Apaf1, Lpar1, Mir30e, Comt, Creb1, Ndp, Errfi1, Fosb, Stc2, Piezo2, Nop53, Nts, Slc27a1, Rad18, Ptk2b, Rhno1, Nlrp1b,
Rab11fip5, Mir127, Cradd, Tulp1, Sost, Vgf, Cacnb4, Mapk10, Rtn4, Plec, Col11a1, Tmem135, Cd24a, Psph, Kcna1, Kcnk2, Guca1a, Limd1, Ttn, Ier5, Gna11, Sct, Rnf4, Cbl, Nono,
Dnajb1, Mir29c, Eif2b4, Scnn1b, Pdlim1, Smad4, Mir223, Htra2, Mir133a-1, Bnip3, Nlgn3, Nup160, Rptor, Chrna10, Stx1a, Mir126a, Gpld1, Sde2, Zfp516, Pgk1, Rnf8, Tsc22d3, Atp8a2, Agtrap, Il3,
Slc9a1, Atoh7, Hyal1, Ptprk, Dpp4, Hspd1, Hsp90b1, Mir301, Prickle2, Cpt1a, Casp7, Sgk1, Rab11b, Map2k1, Tgfb2, Kcnq1, Atxn3, Mag, Car9, Ro60, Xbp1, Jup, Krt14, Kmo, Lrrc8e,
Mir9-3, Lrrc8d, Il12b, Fbxo4, Lck, Nfkb1, Tlr8, Dmkn, Mir26b, Trpm2, Aqp1, Gpr31b, Pparg, Crhr1, Pkd1, Ltbr, Mir21a, Scel, Vhl, Mknk1, Mir574, Cidea, Wdr47, Nhej1, Calca,
Prdm12, Map2k7, Lrrc25, Guca1b, Mta1, Edn1, Sirt6, Brcc3dc, Slc7a5, Eya1, Mirlet7e, Ckap5, Alkbh5, Elane, Ankrd1, Prkcb, Hmgn1, Atp6v1g1, Bmp6, Ppard, Kcnj8, Ogt, Ctnnb1, Usf1, Cr1l,
Col6a1, Mir511, Kcnd2, Mir497, Hsbp1l1, Foxo1, Aipl1, Atf4, Rpgr, Fas, Flt1, Zeb2, Rnf170, Sdf4, Pecam1, Ercc6

Gene list: GOBP_RESPONSE_TO_ABIOTIC_STIMULUS
response to abiotic stimulus
Exact source: GO:0009628
